# maturation of LSU-rRNA from tetracistronic rRNA transcript (SSU-rRNA, LSU-rRNA, 4.5S-rRNA, 5S-rRNA)

Organism: Arabidopsis thaliana
Source: Gene Ontology annotations
Aspect: biological process
Evidence codes: IBA biological aspect of ancestor; IMP mutant phenotype

Any process involved in the maturation of a precursor Large SubUnit (LSU) ribosomal RNA (rRNA) molecule into a mature LSU-rRNA molecule from the pre-rRNA molecule originally produced as a tetracistronic rRNA transcript that contains the Small Subunit (SSU) rRNA, Large Subunit (LSU) the 4.5S rRNA, and the 5S rRNA in that order from 5' to 3' along the primary transcript.

Genes annotated directly (1):
- SVR1 (pseudouridine synthase family protein): acts upstream of or within, IMP PMID:18599582 | involved in, IBA

Identifier: GO:0000488
Parent terms: is a maturation of LSU-rRNA
